Organism: Homo sapiens
Source: miEAA, miRWalk GO mature

microRNAs (202):
hsa-let-7a-5p, hsa-let-7b-5p, hsa-let-7c-5p, hsa-let-7d-5p, hsa-let-7e, hsa-let-7e-5p, hsa-let-7f-5p, hsa-miR-1-3p, hsa-miR-100-5p, hsa-miR-101-3p, hsa-miR-103a-3p, hsa-miR-106b-3p, hsa-miR-106b-5p, hsa-miR-107, hsa-miR-10b-5p, hsa-miR-122-5p, hsa-miR-1224-3p, hsa-miR-1226-3p, hsa-miR-1227-3p, hsa-miR-1229-3p, hsa-miR-1236-3p, hsa-miR-124-3p, hsa-miR-125a-5p, hsa-miR-125b-2-3p, hsa-miR-125b-5p,
hsa-miR-126-3p, hsa-miR-128-3p, hsa-miR-1285-3p, hsa-miR-1296-5p, hsa-miR-1301-3p, hsa-miR-130a-3p, hsa-miR-130b-3p, hsa-miR-130b-5p, hsa-miR-132-3p, hsa-miR-133a-3p, hsa-miR-135b-5p, hsa-miR-137-3p, hsa-miR-138-5p, hsa-miR-139-5p, hsa-miR-140-5p, hsa-miR-141-3p, hsa-miR-142-3p, hsa-miR-145-5p, hsa-miR-146a-5p, hsa-miR-146b-5p, hsa-miR-148b-3p, hsa-miR-149-5p, hsa-miR-150-5p, hsa-miR-155-5p, hsa-miR-15a-5p,
hsa-miR-15b-5p, hsa-miR-16-5p, hsa-miR-17-5p, hsa-miR-181a-5p, hsa-miR-181b-5p, hsa-miR-181c-5p, hsa-miR-181d-5p, hsa-miR-182-5p, hsa-miR-183-5p, hsa-miR-184, hsa-miR-185-5p, hsa-miR-186-5p, hsa-miR-18a-3p, hsa-miR-18a-5p, hsa-miR-191-5p, hsa-miR-192-5p, hsa-miR-193a-3p, hsa-miR-193a-5p, hsa-miR-193b-3p, hsa-miR-194-5p, hsa-miR-196a-5p, hsa-miR-196b-5p, hsa-miR-197-3p, hsa-miR-199a-3p, hsa-miR-199a-5p,
hsa-miR-199b-5p, hsa-miR-19a-3p, hsa-miR-19b-3p, hsa-miR-200a-3p, hsa-miR-200b-3p, hsa-miR-200c-3p, hsa-miR-203a-3p, hsa-miR-204-5p, hsa-miR-205-5p, hsa-miR-20a-5p, hsa-miR-20b-5p, hsa-miR-21-5p, hsa-miR-210-3p, hsa-miR-211-5p, hsa-miR-212-3p, hsa-miR-214-3p, hsa-miR-215-5p, hsa-miR-216a-5p, hsa-miR-217-5p, hsa-miR-218-5p, hsa-miR-22-3p, hsa-miR-221-3p, hsa-miR-222-3p, hsa-miR-223-3p, hsa-miR-224-5p,
hsa-miR-23b-3p, hsa-miR-24-3p, hsa-miR-25-3p, hsa-miR-26a-5p, hsa-miR-26b-5p, hsa-miR-27a-3p, hsa-miR-27b-3p, hsa-miR-29b-3p, hsa-miR-29c-3p, hsa-miR-301a-3p, hsa-miR-302b-3p, hsa-miR-302d-3p, hsa-miR-30a-5p, hsa-miR-30b-5p, hsa-miR-30c-5p, hsa-miR-30d-5p, hsa-miR-30e-5p, hsa-miR-31-5p, hsa-miR-320a-3p, hsa-miR-320b, hsa-miR-324-3p, hsa-miR-324-5p, hsa-miR-326, hsa-miR-328-3p, hsa-miR-330-3p,
hsa-miR-331-3p, hsa-miR-335-5p, hsa-miR-337-3p, hsa-miR-33a-5p, hsa-miR-340-5p, hsa-miR-342-3p, hsa-miR-346, hsa-miR-34a-5p, hsa-miR-34b-3p, hsa-miR-34b-5p, hsa-miR-34c-5p, hsa-miR-365a-3p, hsa-miR-372-3p, hsa-miR-373-3p, hsa-miR-374a-5p, hsa-miR-374b-5p, hsa-miR-375-3p, hsa-miR-376a-5p, hsa-miR-378a-3p, hsa-miR-380-5p, hsa-miR-423-3p, hsa-miR-423-5p, hsa-miR-424-5p, hsa-miR-425-3p, hsa-miR-425-5p,
hsa-miR-429, hsa-miR-449a, hsa-miR-454-3p, hsa-miR-455-3p, hsa-miR-483-3p, hsa-miR-484, hsa-miR-485-5p, hsa-miR-488-5p, hsa-miR-499a-5p, hsa-miR-500a-5p, hsa-miR-504-5p, hsa-miR-505-3p, hsa-miR-519c-3p, hsa-miR-520h, hsa-miR-522-3p, hsa-miR-532-3p, hsa-miR-532-5p, hsa-miR-548a-3p, hsa-miR-559, hsa-miR-598-3p, hsa-miR-605-5p, hsa-miR-608, hsa-miR-612, hsa-miR-613, hsa-miR-615-3p,
hsa-miR-625-5p, hsa-miR-629-5p, hsa-miR-630, hsa-miR-652-3p, hsa-miR-661, hsa-miR-663a, hsa-miR-671-5p, hsa-miR-7-5p, hsa-miR-744-5p, hsa-miR-760, hsa-miR-765, hsa-miR-766-3p, hsa-miR-769-3p, hsa-miR-877-3p, hsa-miR-877-5p, hsa-miR-9-3p, hsa-miR-9-5p, hsa-miR-92a-3p, hsa-miR-92b-3p, hsa-miR-93-5p, hsa-miR-940, hsa-miR-941, hsa-miR-96-5p, hsa-miR-98-5p, hsa-miR-99a-5p,
hsa-miR-99b-3p, hsa-miR-99b-5p

microRNA set: GO0044212 transcription regulatory region dna binding
